Organism: Rattus norvegicus
Source: miEAA, GO Annotations indirect mature

microRNAs (1):
rno-miR-542-3p

microRNA set: positive regulation of interleukin-3 production (GO:0032752)
